Transcription factor: ZNF257 (zinc finger protein 257)
Species: Homo sapiens
Database: ChEA3 tissue library, skin
Content: genes co-expressed with the factor in samples of this tissue

Co-expressed genes (300):
OR5BT1P, CTC-360J11.4, ZNF599, MTND4P21, CDC20B, IYD, FRRS1L, UBE2V1P3, C1orf94, RP11-44F14.1, IFT56, DGKB, MOBP, OR51E2, F2RL3, PDCD6IPP2, AC098592.6, TCF23, EYS, LILRA2, RP11-307A17.2, TRIM58, GOLGA6L22, AGXT, RP11-263K4.1,
FCAR, C1DP5, PTCHD1, FFAR4, DFFB, SAG, TMEM213, DNAJC22, HAMP, LINC02898, PCDHA9, CACNG8, TPTE2P2, RP11-362F19.2, SVOP, MYT1L, KIR3DX1, SLC26A8, TMEM78, CRX, ADH4, CCDC198, MEFV, RP5-1000K24.2, YWHAQP5,
TRIM73, AC005176.2, CLNK, GEMIN6, RAD9B, SPIB, NPFFR1, TOR1AIP2, CYP3A43, BCL2L15, GALR1, PLEKHD1, FAM227A, SULT2A1, ZNF382, FAM161A, CTRC, LDHAL6CP, ZNF556, LILRA6, PPP5D1P, CYP1A2, STRC, SPATA6L, RP11-169L17.3,
TMC2, KIF6, BET1, AP006285.1, AP006285.2, CTCFL, ZNF774, NLRP12, CA5A, SCN3B, NPAP1, HCAR1, KCNK3, NCMAP, CFAP97D1, OPRD1, ABHD1, KBTBD12, FAM74A4, CEACAM22P, MKRN9P, CIBAR1P2, ZNF713, SV2C, ABCC13,
ZIM3, C5AR2, ZNF829, CDH7, CCDC62, WBP2NL, SEC22B, RP11-566K19.12, RP11-247I13.3, AC156455.2, CSNK1A1, ZNF619, ZKSCAN3, FBXO24, CD300LG, CIROZ, RP11-15G8.1, AC110926.4, PRR19, CTD-2521M24.4, PRR27, LINC03042, TFPI, SCN11A, IZUMO1,
MTND4P30, GLIPR1L2, DZANK1, RPL24P8, PTGES3L, RGS13, WNT2B, LRRC74B, LGSN, ART4, RP11-586D19.1, TLK1, PSPN, MTFMT, ANKRD62, MORN3, SLC14A2, ST8SIA5, AGBL4, TLR10, RP11-483G21.3, PDE4C, THUMPD1, SPATA31C1, ACSM2B,
ZNF674, SEPTIN14, PCDHGA8, UNC13C, CHST6, ZNF169, SLC36A2, ATP1A4, ANKRD30B, CTB-134H23.3, FAM153CP, SLC28A2, VSIG1, RP11-1074O12.1, SLC52A1, COL28A1, MCF2L2, RAB21, ASB18, PDE6A, MRLN, KLB, CFAP92, TAS2R4, SLC60A2,
TPK1, ZNF665, RP1-177A13.1, AP005901.1, AC016712.1, ZNF793, NUGGC, C2orf92, ACBD7, POU5F1B, KCNA7, ZBTB8B, EFCAB3, STRN3, ATP6V0D2, MPIG6B, RP11-77H9.1, POLN, KCNV1, LL0XNC01-116E7.4, TOGARAM2, LPO, C2orf81, HTRA4, WDR31,
ZNF660, RP11-153I24.5, ADAM29, RPS6P20, RP11-809N15.3, WDR17, LY9, SMIM31, CHRNA7, POLR3DP1, EFCAB6, NUDT6, OPRM1, AC073065.3, SCN1A, RP11-153M7.3, SH2D6, USHBP1, MDS2, FAM221A, OTOA, SEPTIN7, MRPS17P1, KLF2P4, ZNF785,
RP11-617J18.1, SERPINA10, MGAT4C, ACOXL, GIPR, OR13I1P, GP2, FAM9B, CATSPERG, MTCO1P25, LCLAT1, FUT2BP, CRPPA, BEND2, PTGR2, SIGLEC8, PPP1CB, TECRL, RGR, CABP4, TTC16, ZNF383, NWD1, BCO2, CYP17A1,
RIMS2, RP11-208P4.1, WNT9B, ZNF557, SIRT5, ZNF726, ZNF835, RP11-111M22.2, RP11-229P13.2, CAGE1, POU5F2, ENPP6, TVP23C, TMEM236, AC111200.2, TBL1XR1, AK9, LRRD1, OLA1P2, SLC24A2, SCIMP, TMPRSS12, SSTR2, SLAMF6, NAP1L6P,
RP11-804M7.1, MSANTD1, ZNF554, ZNF620, LHFPL5, IAPP, ZNF891, RP11-1016B18.1, TM2D1, STMND1, ZNF345, HERC2P4, ST18, ABCC6, LUZP2, FAM186A, ZNF85, PKD1L2, CRTAM, VSTM2A, OTUD6A, CTD-2542C24.2, TERB1, TMEM116, ZNF385C
